Therapeutic Target Database, clinical trial target

Drugs by highest clinical status
Phase 2: AYX-1 (inhibitor)

Function: Recognizes and binds to the DNA sequence 5'-GCG(T/G)GGGCG-3'(EGR-site) in the promoter region of target genes. Binds double-stranded target DNA, irrespective of the cytosine methylation status. Regulates the transcription of numerous target genes, and thereby plays an important role in regulating the response to growth factors, DNA damage, and ischemia. Plays a role in the regulation of cell survival, proliferation and cell death. Activates expression of p53/TP53 and TGFB1, and thereby helps prevent tumor formation. Required for normal progress through mitosis and normal proliferation of hepatocytes after partial hepatectomy. Mediates responses to ischemia and hypoxia; regulates the expression of proteins such as IL1B and CXCL2 that are involved in inflammatory processes and development of tissue damage after ischemia. Regulates biosynthesis of luteinizing hormone (LHB) in the pituitary. Regulates the amplitude of the expression rhythms of clock genes: ARNTL/BMAL1, PER2 and NR1D1 in the liver via the activation of PER1 (clock repressor) transcription. Regulates the rhythmic expression of core-clock gene ARNTL/BMAL1 in the suprachiasmatic nucleus (SCN). Transcriptional regulator.
Class: EGR C2H2-type zinc-finger
Synonyms: Zinc finger protein Krox24; Zinc finger protein Krox-24; Zinc finger protein 225; ZNF225; Transcription factor Zif268; Transcription factor ETR103; Nerve growth factorinduced protein A; Nerve growth factor-induced protein A; NGFIA; NGFI-A; KROX24; AT225
Gene: EGR1
Target: Early growth response protein 1 (EGR-1)
